0 iModulon
Methylotuvimicrobium buryatense 5GB1, iModulonDB, dataset modulome

Category: Uncharacterized
Method: independent component analysis of an RNA expression compendium
Expression variance explained: 1.10%

Member genes:
- EQU24_RS00110: OsmC family protein [Post-translational modification, protein turnover, and chaperones]
- EQU24_RS00165: hypothetical protein
- EQU24_RS00390: glycosyltransferase family 4 protein [Cell wall/membrane/envelope biogenesis]
- EQU24_RS00450: phosphoribosyl-ATP diphosphatase [Amino acid transport and metabolism]
- tatA (EQU24_RS00455): twin-arginine translocase TatA/TatE family subunit [Intracellular trafficking, secretion, and vesicular transport]
- plsY (EQU24_RS00495): glycerol-3-phosphate 1-O-acyltransferase PlsY [Lipid transport and metabolism]
- EQU24_RS00600: DedA family protein [Function unknown]
- EQU24_RS00605: hypothetical protein
- msbA (EQU24_RS00620): lipid A export permease/ATP-binding protein MsbA [Defense mechanisms]
- EQU24_RS00660: MCE family protein [Secondary metabolites biosynthesis, transport, and catabolism]
- EQU24_RS00790: class I SAM-dependent methyltransferase [Function unknown]
- EQU24_RS00915: YbjQ family protein [Function unknown]
- EQU24_RS01075: cell envelope integrity protein TolA
- EQU24_RS01110: hypothetical protein [Cell motility]
- EQU24_RS01150: hypothetical protein
- EQU24_RS01420: alpha/beta hydrolase [Function unknown]
- EQU24_RS01885: DUF4351 domain-containing protein [Function unknown]
- EQU24_RS02170: LapA family protein [Function unknown]
- EQU24_RS02195: TraR/DksA family transcriptional regulator [Transcription]
- EQU24_RS02505: multidrug efflux SMR transporter [Intracellular trafficking, secretion, and vesicular transport]
- EQU24_RS02510: hypothetical protein [Inorganic ion transport and metabolism]
- EQU24_RS02535: hypothetical protein [Inorganic ion transport and metabolism]
- EQU24_RS02730: tyrosine--tRNA ligase [Translation, ribosomal structure and biogenesis]
- EQU24_RS03010: Rpn family recombination-promoting nuclease/putative transposase [Function unknown]
- lptC (EQU24_RS03175): LPS export ABC transporter periplasmic protein LptC [Function unknown]
- EQU24_RS03555: hypothetical protein
- lolB (EQU24_RS03760): outer membrane lipoprotein LolB [Cell wall/membrane/envelope biogenesis]
- fusA (EQU24_RS03860): elongation factor G [Translation, ribosomal structure and biogenesis]
- rplC (EQU24_RS03875): 50S ribosomal protein L3 [Translation, ribosomal structure and biogenesis]
- rplD (EQU24_RS03880): 50S ribosomal protein L4 [Translation, ribosomal structure and biogenesis]
- EQU24_RS04125: Rpn family recombination-promoting nuclease/putative transposase [Function unknown]
- EQU24_RS04290: DNA-binding transcriptional regulator [Transcription]
- EQU24_RS04305: DUF4351 domain-containing protein [Function unknown]
- pilQ (EQU24_RS04490): type IV pilus secretin family protein [Intracellular trafficking, secretion, and vesicular transport]
- EQU24_RS04530: hypothetical protein
- sppA (EQU24_RS04865): signal peptide peptidase SppA [Post-translational modification, protein turnover, and chaperones]
- EQU24_RS04950: hypothetical protein
- EQU24_RS04960: cupin domain-containing protein [Function unknown]
- rpsB (EQU24_RS05540): 30S ribosomal protein S2 [Translation, ribosomal structure and biogenesis]
- EQU24_RS05625: sel1 repeat family protein [Function unknown]
- EQU24_RS05645
- EQU24_RS06060: DUF192 domain-containing protein [Function unknown]
- EQU24_RS06205: hypothetical protein
- EQU24_RS06210: hypothetical protein [Replication, recombination and repair]
- EQU24_RS06215: DUF1722 domain-containing protein [Function unknown]
- EQU24_RS06400: sugar transporter [Cell wall/membrane/envelope biogenesis]
- EQU24_RS07915: hypothetical protein
- EQU24_RS07995: IS3 family transposase [Replication, recombination and repair]
- EQU24_RS08030: IS4 family transposase [Replication, recombination and repair]
- EQU24_RS08935: DUF433 domain-containing protein [Function unknown]
- EQU24_RS09050: IS66 family transposase [Replication, recombination and repair]
- EQU24_RS09225: GHKL domain-containing protein [Signal transduction mechanisms]
- recR (EQU24_RS09250): recombination protein RecR [Replication, recombination and repair]
- EQU24_RS09295: glycine zipper family protein
- fabA (EQU24_RS09660): 3-hydroxyacyl-[acyl-carrier-protein] dehydratase FabA [Lipid transport and metabolism]
- EQU24_RS09895: heavy-metal-associated domain-containing protein [Energy production and conversion]
- EQU24_RS09905: hypothetical protein
- EQU24_RS10030: ATP-binding protein [Signal transduction mechanisms]
- EQU24_RS10585: response regulator [Signal transduction mechanisms]
- EQU24_RS10695: hypothetical protein
- EQU24_RS11925: hypothetical protein
- EQU24_RS11930: DUF4351 domain-containing protein [Function unknown]
- cas2 (EQU24_RS12140): CRISPR-associated endonuclease Cas2 [Replication, recombination and repair]
- EQU24_RS12435: YgiT-type zinc finger protein
- EQU24_RS12525
- EQU24_RS12945: hypothetical protein
- EQU24_RS13015: hypothetical protein
- EQU24_RS13240: rhomboid family intramembrane serine protease [Function unknown]
- EQU24_RS13270: DedA family protein [Function unknown]
- EQU24_RS13340: radical SAM protein [Energy production and conversion]
- EQU24_RS13665: hypothetical protein
- EQU24_RS13910: hypothetical protein
- EQU24_RS14775: hypothetical protein [Function unknown]
- EQU24_RS15035: carboxylesterase [Function unknown]
- hflK (EQU24_RS15185): FtsH protease activity modulator HflK [Post-translational modification, protein turnover, and chaperones]
- EQU24_RS15965: hypothetical protein [Cell motility]
- EQU24_RS15990: hypothetical protein
- EQU24_RS16035: Flp family type IVb pilin [Intracellular trafficking, secretion, and vesicular transport]
- EQU24_RS16160: AI-2E family transporter [Function unknown]
- EQU24_RS16260: DedA family protein [Function unknown]
- EQU24_RS16370: helix-turn-helix domain-containing protein
- EQU24_RS17220: nitrogenase-associated protein [Inorganic ion transport and metabolism]
- EQU24_RS17235: RnfH family protein [Function unknown]
- EQU24_RS17470: NYN domain-containing protein [Function unknown]
- EQU24_RS17655: hypothetical protein
- fliS (EQU24_RS17660): flagellar export chaperone FliS [Cell motility]
- EQU24_RS17680: hypothetical protein [Cell motility]
- EQU24_RS17725: class I SAM-dependent methyltransferase
- EQU24_RS18190: hypothetical protein
- EQU24_RS18355: hypothetical protein
- EQU24_RS18400: transposase [Replication, recombination and repair]
- EQU24_RS18430: IS4 family transposase [Replication, recombination and repair]
- EQU24_RS18680: molecular chaperone SurA [Post-translational modification, protein turnover, and chaperones]
- EQU24_RS19110: glutamate 5-kinase [Nucleotide transport and metabolism]
- cgtA (EQU24_RS19115): Obg family GTPase CgtA [Function unknown]
- EQU24_RS19120: 50S ribosomal protein L27 [Translation, ribosomal structure and biogenesis]
- rplU (EQU24_RS19125): 50S ribosomal protein L21 [Translation, ribosomal structure and biogenesis]
- EQU24_RS19135: sigma-54-dependent Fis family transcriptional regulator [Transcription]
- EQU24_RS19290: hypothetical protein
- EQU24_RS19635: hypothetical protein
- EQU24_RS19690: FtsQ-type POTRA domain-containing protein [Cell cycle control, cell division, chromosome partitioning]
- ftsL (EQU24_RS19745): cell division protein FtsL [Cell cycle control, cell division, chromosome partitioning]
- rsmH (EQU24_RS19750): 16S rRNA (cytosine(1402)-N(4))-methyltransferase RsmH [Translation, ribosomal structure and biogenesis]
- mraZ (EQU24_RS19755): division/cell wall cluster transcriptional repressor MraZ [Transcription]
- EQU24_RS20610: ISAs1 family transposase [Replication, recombination and repair]
- EQU24_RS20705: hypothetical protein
- EQU24_RS20900: hypothetical protein
- EQU24_RS21260: hypothetical protein
- EQU24_RS21815: hypothetical protein
- EQU24_RS22125: DUF4102 domain-containing protein [Replication, recombination and repair]
- EQU24_RS22130
